Organism: Homo sapiens
Source: CellMarker 2.0
Tissue: Neocortex
Condition: normal

Marker genes (1):
- BCL11B (BCL11 transcription factor B): experiment (PMID 34616070)

Cell type: Deep layer excitatory neuron, Neocortex
Papers: An atlas of cortical arealization identifies dynamic molecular signatures. Nature 2021 (PMID 34616070)
